Gene set: Abnormality of the palate
Species: Homo sapiens
Database: Enrichr library DisGeNET
Set type: genes associated with a disease
Resource: https://www.disgenet.org

Genes (25):
- ANTXR1 (ANTXR cell adhesion molecule 1)
- ATP7A (ATPase copper transporting alpha)
- COL12A1 (collagen type XII alpha 1 chain)
- COL6A1 (collagen type VI alpha 1 chain)
- COL6A2 (collagen type VI alpha 2 chain)
- COL6A3 (collagen type VI alpha 3 chain)
- FGFR2 (fibroblast growth factor receptor 2)
- KIF1A (kinesin family member 1A)
- PEX1 (peroxisomal biogenesis factor 1)
- PEX10 (peroxisomal biogenesis factor 10)
- PEX11B (peroxisomal biogenesis factor 11 beta)
- PEX12 (peroxisomal biogenesis factor 12)
- PEX13 (peroxisomal biogenesis factor 13)
- PEX14 (peroxisomal biogenesis factor 14)
- PEX16 (peroxisomal biogenesis factor 16)
- PEX19 (peroxisomal biogenesis factor 19)
- PEX2 (peroxisomal biogenesis factor 2)
- PEX26 (peroxisomal biogenesis factor 26)
- PEX3 (peroxisomal biogenesis factor 3)
- PEX5 (peroxisomal biogenesis factor 5)
- PEX6 (peroxisomal biogenesis factor 6)
- RMRP (RNA component of mitochondrial RNA processing endoribonuclease)
- TCF4 (transcription factor 4)
- ZBTB20 (zinc finger and BTB domain containing 20)
- ZNHIT3 (zinc finger HIT-type containing 3)
